Compound: Isofagomine
Species: Homo sapiens
Database: DSigDB
Evidence: PubChem bioassay activity

Targets (1):
- GBA1 (glucosylceramidase beta 1): Potency 0.0126 uM; Potency 0.0562 uM; Potency 0.0631 uM; Potency 0.0708 uM
